Gene list: GOBP_CELLULAR_RESPONSE_TO_STARVATION
Species: Homo sapiens
Database: MSigDB 2026.2.Hs, GO biological process
Description: cellular response to starvation
Exact source: GO:0009267

Members (174):
AKR1C3, ALB, AMBRA1, ASNS, ATF2, ATF3, ATF4, ATG14, ATG5, ATG7, ATXN3, AXIN1, BECN1, BECN2, BGLAP, BHLHA15, BMPR2, CARTPT, CASTOR1, CAV1, CDKN1A, CHKA, CLEC16A, CPEB4, DEPDC5,
EHMT2, EIF2AK2, EIF2AK3, EIF2AK4, EIF2S1, ELAPOR1, FADS1, FAS, FLCN, FNIP1, FOS, FOXO1, FOXO3, GABARAP, GABARAPL1, GABARAPL2, GABARAPL3, GAS2L1, GBA1, GCGR, GCN1, GPR155, HNRNPA1, HRK, HSPA5,
HSPA8, IFI16, IMPACT, INHBB, ITFG2, JMY, KAT5, KICS2, KLF10, KPTN, KRT20, LAMP2, LARS1, LRRK2, MAP1LC3A, MAP1LC3B, MAP1LC3B2, MAP1LC3C, MAP3K5, MAPK1, MAPK3, MAPK8, MCU, MFSD2A, MICU1,
MIOS, MTMR3, MTOR, MYBBP1A, NFE2L2, NPRL2, NPRL3, NUAK2, NUPR2, PAK1, PAK2, PAK3, PAK4, PAK5, PAK6, PCSK9, PDK4, PICK1, PIK3C3, PIK3R4, PLIN2, PLIN3, PMAIP1, PPARA, PPM1D,
PRKAA1, PRKAA2, PRKAG1, PRKAG2, PRKAG3, PRKCH, PRKD1, PSENEN, RIPOR1, RNF152, RNF167, RPTOR, RRAGA, RRAGB, RRAGC, RRAGD, RRP8, SAMTOR, SAR1A, SAR1B, SEC22B, SEH1L, SESN1, SESN2, SESN3,
SFRP1, SH3GLB1, SIRT1, SLC34A1, SLC38A2, SLC7A5, SMDT1, SNAP29, SNAP47, SP1, SP7, SRD5A1, SREBF1, SREBF2, STK11, STK24, STK26, STX17, STX4, SUV39H1, SZT2, TBC1D7, TBL2, TFEB, TNFRSF11A,
TP53, TRIM32, TSC1, TSC2, TTC5, TULP3, UCP2, UPP1, VAMP7, VAMP8, VPS41, WDR24, WDR45, WDR45B, WDR59, WIPI1, WIPI2, WRN, XBP1, YME1L1, YWHAG, YWHAZ, ZC3H12A, ZFYVE1
